Kidneyome_SuperPanel (part 1 of 2)
Homo sapiens, PanelApp Australia gene panels (green: diagnostic grade; amber: borderline; red: low evidence)

This panel was updated in Dec'22 and is maintained by the KidGen Collaborative. It contains genes currently associated with Mendelian renal disease.

Parent terms: is a Renal and urinary tract disorders

Genes on the panel (493):
- ACE: green, (biallelic; Renal tubular dysgenesis, MIM# 267430)
- ACTG2: green, (monoallelic; Visceral myopathy, MIM#	155310)
- ACTN4: green, (monoallelic; Glomerulosclerosis, focal segmental, 1, MIM#603278) PMID:26740551 PMID:22351778
- ADAMTS13 (ADAM metallopeptidase with thrombospondin type 1 motif 13): amber, (biallelic; Thrombotic thrombocytopenic purpura, familial, OMIM #274150)
- ADAMTS9: amber, (biallelic; Nephropathy-related ciliopathy, MONDO:0022409, ADAMTS9-related)
- ADCY10: amber, (monoallelic; Hypercalciuria, absorptive, susceptibility to, MIM#143870) PMID:11932268 PMID:31119281
- AFF3: green, (monoallelic; KINSSHIP syndrome, MIM# 619297) PMID:31388108 PMID:33961779
- AGT: green, (biallelic; Renal tubular dysgenesis, MIM# 267430)
- AGTR1: green, (biallelic; Renal tubular dysgenesis, MIM# 267430)
- AGXT: green, (biallelic; MONDO:0009823; Hyperoxaluria, primary, type 1, MIM# 259900) PMID:10453743 PMID:2039493
- AHI1: green, (biallelic; Joubert syndrome 3, MIM#608629) PMID:15467982
- AIRE: green, (monoallelic; Autoimmune polyendocrinopathy syndrome , type I, with or without reversible metaphyseal dysplasia, OMIM #240300) PMID:35521792
- ALG5: green, (monoallelic; Polycystic kidney disease 7, MIM# 620056; Multiple small kidney cysts, progressive interstitial fibrosis, and kidney function decline) PMID:35896117
- ALG8: green, (monoallelic; Polycystic liver disease 3 with or without kidney cysts, MIM# 617874)
- ALG9 (ALG9 alpha-1,2-mannosyltransferase): green, (both monoallelic and biallelic; Congenital disorder of glycosylation, type Il, MIM#608776; Gillessen-Kaesbach-Nishimura syndrome, MIM#263210) PMID:31395617
- ALMS1: green, (unknown)
- ALPL: green, (both monoallelic and biallelic (but biallelic mutations cause a more severe disease form); Hypophosphatasia, childhood, OMIM #241510; Odontohypophosphatasia, OMIM #146300) PMID:23688511 PMID:19500388
- AMMECR1 (AMMECR nuclear protein 1): green, (x-linked; Midface hypoplasia, hearing impairment, elliptocytosis, and nephrocalcinosis, MIM# 300990) PMID:28089922 PMID:27811305
- AMN: green, (biallelic; Megaloblastic anemia-1, Norwegian type, MIM#261100) PMID:15024727
- ANKS6: green, (biallelic; Nephronophthisis 16, MIM# 615382; MONDO:0014158) PMID:23793029 PMID:31678577
- ANLN: amber, (monoallelic; Focal segmental glomerulosclerosis 8, OMIM #616032) PMID:24676636 PMID:30002222
- ANOS1: green, (unknown)
- AP2S1: green, (monoallelic; Hypocalciuric hypercalcaemia, type III, MIM# 600740; MONDO:0010926) PMID:33729479 PMID:3204769
- APOA1: green, (monoallelic; Amyloidosis, 3 or more types, MIM#105200) PMID:29968409
- APOA4: green, (monoallelic; Hereditary amyloidosis, MONDO:0018634, APOA4-related; Tubulointerstitial kidney disease, autosomal dominant 6, MIM#	621106)
- APOC2: amber, (monoallelic; APOC2-related amyloidosis, MONDO:0019065) PMID:39547356 PMID:27297947
- APOE: green, (monoallelic; Lipoprotein glomerulopathy, MIM#611771) PMID:18077821 PMID:28966924
- APOL1: amber, (biallelic; {Glomerulosclerosis, focal segmental, 4, susceptibility to}, MIM#612551) PMID:20647424 PMID:24206458
- APRT: green, (biallelic; Adenine phosphoribosyltransferase deficiency, MIM#614723) PMID:1353080 PMID:2227934
- AQP2 (aquaporin 2): green, (both monoallelic and biallelic; Diabetes insipidus, nephrogenic MIM#125800) PMID:7537761 PMID:11536078
- ARHGAP24: red, (monoallelic; FSGS, MONDO:0005363, ARHGAP24-related) PMID:21911940
- ARHGDIA: green, (unknown)
- ARHGEF6: amber, (x-linked; congenital anomaly of kidney and urinary tract, MONDO:0019719, ARHGEF6-related) PMID:11017088 PMID:36414417
- ARID3A: amber, (monoallelic; Congenital anomaly of kidney and urinary tract, MONDO:0019719, ARID3A-related) PMID:40774958
- ARL13B: green, (biallelic; Joubert syndrome 8, MIM# 612291) PMID:18674751 PMID:25138100
- ARL6: green, (biallelic; Bardet-Biedl syndrome 3, MIM# 600151) PMID:15258860 PMID:32361989
- ARMC5: red, (monoallelic; Primary aldosteronism, MONDO:0001422) PMID:25822102
- ATP1A1: green, (monoallelic; Charcot-Marie-Tooth disease, axonal, type 2DD, OMIM #618036; Hypomagnesemia, seizures, and mental retardation 2, OMIM #618314) PMID:30388404
- ATP6V0A4: green, (biallelic; Renal tubular acidosis, distal, autosomal recessive, MIM#602722) PMID:10973252 PMID:12414817
- ATP6V1B1: green, (both monoallelic and biallelic; Distal renal tubular acidosis 2 with progressive sensorineural hearing loss, MIM# 267300) PMID:12414817 PMID:9916796
- ATP6V1C2: red, (biallelic; Distal renal tubular acidosis) PMID:31959358
- ATXN10: red, (biallelic; Nephronophthisis) PMID:21565611
- AVIL: green, (biallelic; Nephrotic syndrome, type 21 MONDO:0032826) PMID:29058690
- AVP: green, (monoallelic; Diabetes insipidus, neurohypophyseal MIM#125700)
- AVPR2: green, (x-linked; Nephrogenic syndrome of inappropriate antidiuresis 300539; Diabetes insipidus, nephrogenic 304800) PMID:9127330 PMID:1356229
- B2M: amber, (monoallelic; variant ABeta2M amyloidosis	MONDO:0017810) PMID:22693999 PMID:37223323
- B9D1: green, (biallelic; Ciliopathy, MONDO:0005308, B9D1-related) PMID:24886560 PMID:21493627
- B9D2: amber, (biallelic; Meckel syndrome 10, MIM# 614175) PMID:21763481
- BBIP1: green, (biallelic; Bardet-Biedl syndrome 18, MIM#615995) PMID:24026985 PMID:32055034
- BBS1: green, (biallelic; Bardet-Biedl syndrome 1, MIM# 209900) PMID:20177705
- BBS10: green, (biallelic; Bardet-Biedl syndrome 10, MIM# 615987) PMID:16582908 PMID:19252258
- BBS12: green, (biallelic; Bardet-Biedl syndrome 12, MIM# 615989) PMID:19797195 PMID:29633607
- BBS2: green, (biallelic; Bardet-Biedl syndrome 2, MIM# 615981) PMID:11567139 PMID:16823392
- BBS4: green, (biallelic; Bardet-Biedl syndrome 4, MIM#615982; MONDO:0014433) PMID:12016587 PMID:11381270
- BBS5: green, (biallelic; Bardet-Biedl syndrome 5, MIM#615983; MONDO:0014434) PMID:19252258 PMID:15137946
- BBS7: green, (biallelic; Bardet-Biedl syndrome 7, MIM# 615984; MONDO:0014435) PMID:12567324 PMID:21937992
- BBS9: green, (biallelic; Bardet-Biedl syndrome 9, MIM#615986; MONDO:0014437) PMID:16380913 PMID:22353939
- BCORL1: amber, (x-linked; Congenital anomaly of the kidney and urinary tract, MONDO:0019719, BCORL1-related)
- BCS1L (BCS1 ubiquinol-cytochrome c reductase complex chaperone): green, (biallelic; Mitochondrial complex III deficiency, nuclear type MIM#112400; Bjornstad syndrome MIM#262000) PMID:26563427 PMID:17314340
- BICC1 (BicC family RNA binding protein 1): green, (monoallelic; Kidney disorder MONDO:0005240, BICC1-related) | amber, (both monoallelic and biallelic; Multicystic dysplastic kidney, MONDO:0015988; polycystic kidney disease, MONDO:0020642)
- BMP4: green, (monoallelic; CAKUT) PMID:30568244 PMID:24131739
- BMP7: red, (monoallelic; Congenital abnormalities of the kidneys and urinary tract) PMID:24429398
- BNC2: green, (monoallelic; Lower urinary tract obstruction, congenital; OMIM #618612)
- BSND: green, (biallelic; Bartter syndrome, type 4a, MIM# 602522) PMID:21269598 PMID:30174009
- C1GALT1C1: green, (x-linked; Haemolytic uraemic syndrome, atypical, 8, with rhizomelic short stature, MIM# 301110) PMID:36599939 PMID:37216524
- C2CD3: red, (biallelic; Orofaciodigital syndrome XIV, MIM# 615948)
- C3: green, (monoallelic; {Hemolytic uremic syndrome, atypical, susceptibility to, 5}, MIM# 612925) PMID:18796626 PMID:34248927
- CA2: green, (biallelic; Osteopetrosis, autosomal recessive 3, with renal tubular acidosis, MIM#259730) PMID:34624559 PMID:12566520
- CACNA1D: green, (monoallelic; MONDO:0014200; Primary aldosteronism, seizures, and neurologic abnormalities, MIM# 615474) PMID:23913001 PMID:32336187; (monoallelic; Primary aldosteronism, seizures, and neurologic abnormalities, MIM# 615474; MONDO:0014200) PMID:23913001 PMID:32336187
- CACNA1H: green, (monoallelic; MONDO:0014875; Hyperaldosteronism, familial, type IV MIM#617027) PMID:25907736 PMID:31126930; (monoallelic; Hyperaldosteronism, familial, type IV MIM#617027; MONDO:0014875) PMID:27729216 PMID:25907736
- CACNA1S (calcium voltage-gated channel subunit alpha1 S): green, (monoallelic; Hypokalemic periodic paralysis, type 1, MIM# 170400) PMID:11591859 PMID:28012042
- CASR: green, (monoallelic; Hypocalcemia, autosomal dominant, with Bartter syndrome, MIM#601198; Hypocalciuric hypercalcemia, type I, MIM# 145980) PMID:30760291 PMID:8813042
- CC2D2A: green, (biallelic; Meckel syndrome 6, MIM# 612284)
- CCDC28B: red, (other; {Bardet-Biedl syndrome 1, modifier of}, MIM#209900)
- CCNQ: green, (x-linked; syndactyly-telecanthus-anogenital and renal malformations syndrome MONDO:0010408) PMID:28225384 PMID:18297069
- CD151: green, (biallelic; Nephropathy with pretibial epidermolysis bullosa and deafness, MIM#609057) PMID:15265795 PMID:29138120 | red, (biallelic; Nephropathy with pretibial epidermolysis bullosa and deafness, MIM#609057) PMID:15265795 PMID:29138120
- CD2AP: green, (both monoallelic and biallelic (but biallelic mutations cause a more severe disease form); focal segmental glomerulosclerosis 3, susceptibility to MONDO:0011917) PMID:30612599 PMID:17713465
- CD46: green, (both monoallelic and biallelic (but biallelic mutations cause a more severe disease form); {Susceptibility to atypical hemolytic uremic syndrome 2} (MIM#612922), AD, AR; Atypical hemolytic uremic syndrome 2) PMID:26054645 PMID:26826462
- CDC5L (cell division cycle 5 like): red, (monoallelic; Congenital abnormalities of the kidneys and urinary tract) PMID:24429398
- CDC73: green, (monoallelic; Hyperparathyroidism-jaw tumour syndrome, MIM# 145001; Hyperparathyroidism, familial primary, MIM# 145000) PMID:12434154
- CDKN1B: green, (monoallelic; Multiple endocrine neoplasia type 4, MEN4, OMIM #610755)
- CDX2 (caudal type homeobox 2): green, (monoallelic; Genetic multiple congenital anomalies/dysmorphic syndrome, MONDO:0043005; Congenital abnormalities of anus, renal and urogenital system, vertebrae and/or the li) PMID:29177441 PMID:34671974
- CELSR3: green, (biallelic; Neurodevelopmental disorder (MONDO#0700092), CELSR3-related) PMID:38429302
- CENPF: green, (biallelic; Stromme syndrome, MIM#243605)
- CEP104: red, (biallelic; Joubert syndrome 25, MIM# 616781; MONDO:0014770)
- CEP120: amber, (biallelic; Short-rib thoracic dysplasia 13 with or without polydactyly, MIM# 616300)
- CEP164: green, (biallelic; Bardet-Biedl syndrome; Nephronophthisis 15, MIM# 614845) PMID:34132027 PMID:34013113
- CEP290: green, (biallelic; Senior-Loken syndrome 6, MIM# 610189) PMID:18327255 PMID:20690115
- CEP41: amber, (biallelic; Joubert syndrome 15, MIM# 614464) PMID:22246503
- CEP55: green, (biallelic; Multinucleated neurons, anhydramnios, renal dysplasia, cerebellar hypoplasia, and hydranencephaly, MIM#236500) PMID:28295209 PMID:28264986
- CEP83: green, (biallelic; Nephronophthisis 18, MIM# 615862; MONDO:0014374) PMID:24882706 PMID:33938610
- CFAP47: red, (x-linked; Cystic kidney disease MONDO:0002473)
- CFB: green, (monoallelic; Haemolytic uremic syndrome, atypical, susceptibility to, 4, MIM# 612924) PMID:33725982 PMID:33273796
- CFH: green, (both monoallelic and biallelic (but biallelic mutations cause a more severe disease form); {Haemolytic uremic syndrome, atypical, susceptibility to, 1} MIMI#235400) PMID:27572114 PMID:25814826 | red, (both monoallelic and biallelic; Complement factor H deficiency, MIM#609814)
- CFHR1: green, (both monoallelic and biallelic; {Hemolytic uremic syndrome, atypical, susceptibility to} MIM#235400) PMID:32424742
- CFHR2: green, (both monoallelic and biallelic; C3 glomerulopathy; C3G) PMID:24334459 PMID:23728178
- CFHR3: green, (both monoallelic and biallelic; {Hemolytic uremic syndrome, atypical, susceptibility to} MIM#235400) PMID:32424742
- CFHR5: green, (monoallelic; Nephropathy due to CFHR5 deficiency, MIM#614809) PMID:30844074 PMID:30197990 | red, (monoallelic; Nephropathy due to CFHR5 deficiency, MIM#614809) PMID:30844074 PMID:30197990
- CFI: green, (both monoallelic and biallelic (but biallelic mutations cause a more severe disease form); {Haemolytic uremic syndrome, atypical, susceptibility to, 3} MIM#612923) PMID:29292855 PMID:28942469
- CHAF1A: green, (monoallelic; oculoauriculovertebral spectrum with radial defects  MONDO:0007712, CHAF1A-related) PMID:39333427
- CHD1L: red, (monoallelic; CAKUT) PMID:22146311 PMID:24429398
- CHD7: green, (monoallelic; CHARGE syndrome MIM#214800)
- CHRM5: red, (biallelic; Congenital anomaly of kidney and urinary tract, (MONDO:0019719), CHRM5-related) PMID:37213061
- CHRNA3: green, (biallelic; Bladder dysfunction, autonomic, with impaired pupillary reflex and secondary CAKUT, MIM# 191800) PMID:31708116
- CILK1: amber, (biallelic; Endocrine-cerebroosteodysplasia, MIM#	612651; Cranioectodermal dysplasia 6, MIM# 621337) PMID:19185282 PMID:27069622
- CLCN2: green, (monoallelic; Hyperaldosteronism, familial, type II 605635) PMID:29403012 PMID:29403011; (monoallelic; Hyperaldosteronism, familial, type II 605635) PMID:29403011 PMID:29403012
- CLCN5: green, (x-linked; Dent disease, MIM#300009; Proteinuria, low molecular weight, with hypercalciuric nephrocalcinosis, MIM#308990); (x-linked; Dent disease, MIM#300009; Nephrolithiasis, type I, MIM#310468) PMID:28580211 | red, (unknown)
- CLCNKA: amber, (biallelic; Bartter syndrome, type 4b, digenic; OMIM #613090) PMID:18310267 PMID:15044642
- CLCNKB: green, (biallelic; Bartter syndrome, type 3, MIM# 607364; Bartter syndrome, type 4b, digenic, MIM# 613090) PMID:18310267 PMID:15044642
- CLDN10: green, (biallelic; HELIX syndrome, MIM#617671) PMID:28686597
- CLDN16: green, (biallelic; amelogenesis imperfecta MONDO#0019507, CLDN16-related; Hypomagnesemia 3, renal MIM#248250) PMID:16501001 PMID:32869508
- CLDN19: green, (biallelic; Hypomagnesaemia 5, renal, with ocular involvement, MIM#248190) PMID:22422540 PMID:27530400
- CNNM2: green, (both monoallelic and biallelic (but biallelic mutations cause a more severe disease form); Hypomagnesemia 6, renal MIM#613882; Hypomagnesemia, seizures, and mental retardation MIM#616418) PMID:35170241 PMID:34604137
- COL4A1: green, (monoallelic; Angiopathy, hereditary, with nephropathy, aneurysms, and muscle cramps, MIM#611773); (monoallelic; Angiopathy, hereditary, with nephropathy, aneurysms, and muscle cramps, MIM#	611773) PMID:25719457 PMID:15882279
- COL4A2 (collagen type IV alpha 2 chain): red, (monoallelic; Brain small vessel disease 2, MIM#614483)
- COL4A3: green, (unknown); (both monoallelic and biallelic; Alport syndrome 2, autosomal recessive, MIM# 203780; Alport syndrome 3, autosomal dominant, MIM# 104200) | amber, (monoallelic; Alport syndrome MONDO:0018965) PMID:39190485 PMID:38514012
- COL4A4: green, (both monoallelic and biallelic (but biallelic mutations cause a more severe disease form); Alport syndrome 2, autosomal recessive, 203780; Thin basement membrane nephropathy (TBMN), AD) PMID:17942953 PMID:24052634; (unknown) | amber, (monoallelic; Alport syndrome MONDO:0018965) PMID:38514012
- COL4A5: green, (x-linked; Alport syndrome 1, X-linked, MIM# 301050) | amber, (x-linked; Alport syndrome MONDO:0018965) PMID:38790225 PMID:38680391
- COQ2: green, (biallelic; Coenzyme Q10 deficiency, primary, 1, MIM# 607426; MONDO:0011829) PMID:16400613 PMID:17332895
- COQ6: green, (unknown)
- COQ7: amber, (biallelic; Coenzyme Q10 deficiency, primary, 8, MIM#616733) PMID:31240163 PMID:28409910
- COQ8A: red, (unknown; Coenzyme Q10 deficiency, primary, 4, MIM#612016)
- COQ8B: green, (biallelic; Nephrotic syndrome, type 9, MIM#615573) PMID:24270420
- CPLANE1: red, (biallelic; Joubert syndrome 17, MIM#614615; Orofaciodigital syndrome VI, MIM# 277170)
- CPT2: green, (biallelic; CPT II deficiency, lethal neonatal 608836; CPT II deficiency, infantile 600649) PMID:11477613 PMID:12410208
- CRB2: green, (biallelic; Ventriculomegaly with cystic kidney disease, MIM#	219730) PMID:25557780 PMID:33687977; (biallelic; Ventriculomegaly with cystic kidney disease, MIM# 219730) PMID:25557780 PMID:33687977
- CSPP1: green, (biallelic; Joubert syndrome 21, MIM# 615636; MONDO:0014288) PMID:24360808 PMID:24360803
- CTNS: green, (biallelic; Cystinosis, nephropathic MIM#219800)
- CTU2: green, (biallelic; Microcephaly, facial dysmorphism, renal agenesis, and ambiguous genitalia syndrome) PMID:27480277 PMID:26633546
- CUBN (cubilin): green, (unknown) | red, (unknown)
- CUL3: green, (monoallelic; Pseudohypoaldosteronism, type IIE, MIM# 614496) PMID:22266938
- CYP11B1: green, (monoallelic; Aldosteronism, glucocorticoid-remediable, MIM#	103900) PMID:29703198 PMID:1731223; (monoallelic; Aldosteronism, glucocorticoid-remediable, MIM#	103900) PMID:1731223 PMID:29703198
- CYP11B2: green, (biallelic; Hypoaldosteronism, congenital, due to CMO I deficiency (MIM#203400) or due to CMO II deficiency (MIM#610600)) PMID:9360501 PMID:9814506; (biallelic; Hypoaldosteronism, congenital, due to CMO I deficiency (MIM#203400) or due to CMO II deficiency (MIM#610600)) PMID:8439335 PMID:9360501
- CYP17A1: green, (biallelic; 17-alpha-hydroxylase/17,20-lyase deficiency, MIM# 202110)
- CYP21A2: green, (biallelic; Hyperandrogenism, nonclassic type, due to 21-hydroxylase deficiency, 201910; Adrenal hyperplasia, congenital, due to 21-hydroxylase deficiency, 201910) PMID:11397897 PMID:12930931; (biallelic; Adrenal hyperplasia, congenital, due to 21-hydroxylase deficiency, 201910; Hyperandrogenism, nonclassic type, due to 21-hydroxylase deficiency, 201910)
- CYP24A1: green, (biallelic; Hypercalcaemia, infantile, 1, MIM# 143880; MONDO:0020739) PMID:21675912 PMID:33186763
- CYP27B1: green, (biallelic; Vitamin D-dependent rickets, type I MIM#264700) PMID:27473561 PMID:34492747
- CYP2R1 (cytochrome P450 family 2 subfamily R member 1): green, (biallelic; Rickets due to defect in vitamin D 25-hydroxylation deficiency MIM#600081) PMID:28548312 PMID:15128933
- CYS1: green, (biallelic; Polycystic kidney disease MONDO:0020642, CYS1-related) PMID:41720266 PMID:34521872
- DAAM2: green, (biallelic; Nephrotic syndrome, type 24, MIM# 619263; steroid-resistant nephrotic syndrome (SRNS)) PMID:33232676 PMID:38860410
- DACT1: amber, (monoallelic; Townes-Brocks syndrome 2, MIM#617466) PMID:28054444
- DCDC2: green, (biallelic; Nephronophthisis 19, MIM# 616217) PMID:25557784 PMID:31821705
- DDX59: amber, (biallelic; Orofaciodigital syndrome V (MIM#174300)) PMID:29127725 PMID:23972372
- DGKE: green, (biallelic; Nephrotic syndrome, type 7, MIM# 615008) PMID:23274426 PMID:23542698 | red, (biallelic; Nephrotic syndrome, type 7, MIM# 615008) PMID:23274426 PMID:23542698
- DHCR7: green, (biallelic; Smith-Lemli-Opitz syndrome; OMIM #270400) PMID:3812577 PMID:10069707
- DLC1 (DLC1 Rho GTPase activating protein): green, (biallelic; Neprhotic syndrome) PMID:29773874
- DLG5: green, (biallelic; Yuksel-Vogel-Bauer syndrome, MIM#620703) PMID:32631816
- DMP1: green, (biallelic; Hypophosphatemic rickets MIM#241520) PMID:32920683 PMID:17033621
- DMRT2: amber, (biallelic; Spondylocostal dysostosis 7, autosomal recessive, MIM# 621523) PMID:29681102
- DNAJB11: green, (monoallelic; Polycystic kidney disease 6 with or without polycystic liver disease, MIM#618061) PMID:29706351 PMID:29777155; (both monoallelic and biallelic (but biallelic mutations cause a more severe disease form); Polycystic kidney disease 6 with or without polycystic liver disease, MIM#618061; Ivermark II syndrome.)
- DSTYK (dual serine/threonine and tyrosine protein kinase): amber, (monoallelic; Congenital anomalies of kidney and urinary tract 1, MIM# 610805) PMID:23862974 PMID:37746849
- DYNC2H1: green, (biallelic; Short-rib thoracic dysplasia 3 with or without polydactyly, MIM# 613091; MONDO:0013127MONDO:0013127) PMID:31730820
- DYNC2I1: green, (biallelic; Short-rib thoracic dysplasia 8 with or without polydactyly, MIM# 615503) PMID:23910462 PMID:29271569
- DYNC2I2: red, (biallelic; Short-rib thoracic dysplasia 11 with or without polydactyly, OMIM #615633)
- DYRK1A: green, (monoallelic; Mental retardation, autosomal dominant 7 (MIM#614104)) PMID:25707398 PMID:31263215
- DZIP1L: green, (biallelic; Polycystic kidney disease 5, MIM#617610) PMID:28530676
- EGF: red, (biallelic; Hypomagnesemia 4, renal, MIM#611718) PMID:17671655
- EGFR: green, (biallelic; Inflammatory skin and bowel disease, neonatal 2, MONDO:0014481)
- EHD1: amber, (biallelic; Inherited renal tubular disease, MONDO:0015962, EHD1-related) PMID:35149593
- EHHADH: green, (monoallelic; Fanconi renotubular syndrome 3, MIM#615605) PMID:24401050 PMID:35738466
- EMP2: amber, (biallelic; nephrotic syndrome, type 10 MONDO:0014373) PMID:24814193 PMID:31508419
- ENPP1: green, (both monoallelic and biallelic; Arterial calcification, generalized, of infancy, 1, MIM# 208000; Cole disease, MIM# 615522) PMID:15605415 PMID:20016754
- EVC: red, (biallelic; Ellis-van Creveld syndrome, MIM#225500)
- EVC2: red, (biallelic; Ellis van Creveld syndrome)
- EXOC3L2 (exocyst complex component 3 like 2): green, (biallelic; Brain malformation renal syndrome, MIM#	620943) PMID:30327448 PMID:28749478
- EYA1: green, (unknown)
- EZH2: red, (unknown)
- FAH: green, (biallelic; Tyrosinemia type I MONDO:0010161) PMID:8318997 PMID:8364576
- FAM111A: green, (monoallelic; autosomal dominant Kenny-Caffey syndrome MONDO:0007478) PMID:33010201 PMID:32996714
- FAM20A: green, (biallelic; Amelogenesis imperfecta, type IG (enamel-renal syndrome) MIM#204690) PMID:24196488 PMID:23697977
- FAM20C: green, (biallelic; MONDO:0009821; Raine syndrome, MIM# 259775) PMID:32833257 PMID:19250384
- FAN1: green, (biallelic; Interstitial nephritis, karyomegalic, MIM# 614817) PMID:16678356; (biallelic; Interstitial nephritis, karyomegalic, MIM#	614817) PMID:22772369 PMID:16678356
- FAT1: green, (biallelic; Focal segmental glomerulosclerosis (MONDO:0100313), FAT1-related) PMID:30862798 PMID:26905694
- FGA (fibrinogen alpha chain): green, (monoallelic; Amyloidosis, familial visceral, MIM#105200) PMID:8639778
- FGF10: red, (monoallelic; LADD syndrome; OMIM #149730)
- FGF20: amber, (biallelic; Renal hypodysplasia/aplasia 2, MIM#615721) PMID:22698282
- FGF23: green, (both monoallelic and biallelic; autosomal dominant hypophosphatemic rickets MONDO:0008660; familial hyperphosphatemic tumoral calcinosis/hyperphosphatemic hyperostosis syndrome MONDO:0100251) PMID:25378588 PMID:34444516
- FGF8: red, (monoallelic; Hypogonadotropic hypogonadism 6 with or without anosmia; OMIM #612702)
- FGFR1: red, (unknown)
- FGFR2: red, (unknown)
- FGFR3: red, (monoallelic; LADD syndrome, MIM#149730)
- FLCN: green, (monoallelic; Birt-Hogg-Dube syndrome, MIM#	135150)
- FN1: green, (monoallelic; Glomerulopathy with fibronectin deposits 2, MIM#	601894) PMID:18268355 | red, (unknown)
- FOXC1 (forkhead box C1): amber, (monoallelic; Congenital anomalies of the kidney and urinary tract (CAKUT)) PMID:32475988 | red, (unknown; Axenfeld-Rieger syndrome, type 3, MIM#602482)
- FOXC2 (forkhead box C2): red, (monoallelic; Lymphedema-distichiasis syndrome with renal disease and diabetes mellitus; OMIM #153400) PMID:15523639
- FOXI1 (forkhead box I1): green, (biallelic; autosomal recessive distal renal tubular acidosis MONDO:0018440) PMID:12642503 PMID:29242249
- FOXP1: green, (monoallelic; Mental retardation with language impairment and with or without autistic features, MIM#	613670) PMID:27657687
- FRAS1: green, (unknown)
- FREM1: green, (biallelic; Manitoba oculotrichoanal syndrome 248450; Bifid nose with or without anorectal and renal anomalies, MIM# 608980) PMID:32016392 PMID:21931569
- FREM2: green, (unknown)
- FXYD2: amber, (monoallelic; Renal hypomagnesemia 2 MONDO:0007937) PMID:17980699 PMID:18448590
- GALNT14: red, (monoallelic; IgA Nephropathy, susceptibility to, MONDO:0100555, GALNT14-related) PMID:40153534
- GALNT3: green, (biallelic; Tumoral calcinosis, hyperphosphatemic, familial, 1, MIM# 211900) PMID:20358599 PMID:32125652
- GANAB: green, (monoallelic; Polycystic kidney disease 3, MIM# 600666) PMID:27259053
- GATA3: green, (monoallelic; Hypoparathyroidism, sensorineural deafness, and renal dysplasia, OMIM #146255); (monoallelic; Hypoparathyroidism, sensorineural deafness, and renal dysplasia, MIM# 146255) PMID:10935639 PMID:11389161
- GATM: green, (monoallelic; Fanconi renotubular syndrome 1, MIM# 134600) PMID:29654216
- GCM2: green, (both monoallelic and biallelic; Hyperparathyroidism 4, OMIM #617343; Hypoparathyroidism, familial isolated 2, OMIM #618883)
- GDF6: green, (monoallelic; Syndromic CAKUT) PMID:32737436
- GFRA1: green, (biallelic; Renal hypodysplasia/aplasia 4, MIM# 619887) PMID:33020172 PMID:34737117
- GLA: green, (x-linked; Fabry disease (MIM# 301500)) PMID:8878432 PMID:30681346; (x-linked; Fabry disease, MIM#	301500) PMID:18033242
- GLI3 (GLI family zinc finger 3): green, (monoallelic; Pallister-Hall syndrome, MIM# 146510) PMID:32591344 PMID:18000979
- GLIS2 (GLIS family zinc finger 2): green, (biallelic; Nephronophthisis 7, OMIM#611498; MONDO:0012680) PMID:17618285 PMID:23559409
- GNA11: green, (monoallelic; Hypocalciuric hypercalcemia, type II MIM#145981; Hypocalcemia, autosomal dominant 2 MIM#615361) PMID:27334330 PMID:23802536
- GNAS: green, (monoallelic; Pseudohypoparathyroidism Ic (612462) AD; Pituitary adenoma 3, multiple types, somatic (617686)) PMID:15331575
- GON7: green, (biallelic; Galloway-Mowat syndrome 9, MIM# 619603) PMID:31481669
- GPC3: green, (unknown)
- GPNMB: green, (biallelic; amyloidosis, primary localized cutaneous, 3 MONDO:0054765) PMID:29336782
- GREB1L: green, (monoallelic; Renal hypodysplasia/aplasia 3, OMIM# 617805) PMID:29100091
- GRHPR: green, (biallelic; Hyperoxaluria, primary, type II, MIM# 260000; MONDO:0009824) PMID:11030416 PMID:24116921
- GRIP1 (glutamate receptor interacting protein 1): green, (biallelic; Fraser syndrome 3 MIM#617667; CAKUT) PMID:24700879 PMID:24357607
- GSN: green, (both monoallelic and biallelic (but biallelic mutations cause a more severe disease form); Amyloidosis, Finnish type, MIM#105200) PMID:28139293 PMID:8395367
- HAAO: green, (biallelic; Vertebral, cardiac, renal, and limb defects syndrome 1, MIM#617660) PMID:28792876 PMID:33942433
- HNF1B: green, (monoallelic; Diabetes mellitus, noninsulin-dependent 125853 AD; Renal cysts and diabetes syndrome 137920 AD) PMID:25536396 PMID:11845238; (monoallelic; Renal cysts and diabetes syndrome, MIM# 137920) PMID:39114399 PMID:38044981; (monoallelic; Renal cysts and diabetes syndrome, MIM# 137920); (monoallelic; Renal cysts and diabetes syndrome, MIM#137920) PMID:27234911
- HNF4A: green, (monoallelic; MODY, type I, OMIM # 125850; Fanconi renotubular syndrome 4, with maturity-onset diabetes of the young, OMIM #616026) PMID:31875549 PMID:30005691
- HOGA1: green, (biallelic; Hyperoxaluria, primary, type III MIM#613616) PMID:21896830 PMID:20797690
- HOXA13: green, (unknown)
- HOXA4: red, (unknown)
- HOXB6: red, (unknown)
- HPRT1: green, (x-linked; HPRT-related gout (MIM# 300323); Lesch-Nyhan syndrome (MIM# 300322)) PMID:20176575
- HPSE2: green, (biallelic; Urofacial syndrome 1 MIM#236730) PMID:25145936 PMID:23313374
- HS2ST1: green, (biallelic; Neurofacioskeletal syndrome with or without renal agenesis, MIM#619194) PMID:33159882
- HSD11B2: green, (biallelic; MONDO:0009025; Apparent mineralocorticoid excess, MIM# 218030) PMID:7670488 PMID:17314322; (biallelic; Apparent mineralocorticoid excess, MIM# 218030; MONDO:0009025) PMID:7670488 PMID:9683587
- HSD3B2 (hydroxy-delta-5-steroid dehydrogenase, 3 beta- and steroid delta-isomerase 2): green, (biallelic; Adrenal hyperplasia, congenital, due to 3-beta-hydroxysteroid dehydrogenase 2 deficiency, MIM# 201810)
- HSPA9: green, (biallelic; Even-plus syndrome, MONDO:0014801) PMID:26598328 PMID:32869452
- HYLS1: red, (biallelic; Hydrolethalus syndrome (MIM#236680); Joubert syndrome) PMID:15843405 PMID:18648327
- IFT122: green, (biallelic; Cranioectodermal dysplasia 1, MIM# 218330; MONDO:0021093) PMID:20493458 PMID:23826986
- IFT140: green, (monoallelic; {Polycystic kidney disease 9, susceptibility to} MIM#621164) PMID:34890546; (both monoallelic and biallelic; Short-rib thoracic dysplasia 9 with or without polydactyly, MIM# 266920; MONDO:0009964) PMID:22503633 PMID:23418020
- IFT172: green, (biallelic; Bardet-Biedl syndrome 20, MIM# 619471; Short-rib thoracic dysplasia 10 with or without polydactyly, MIM# 615630) PMID:30761183 PMID:26763875
- IFT27: green, (biallelic; Bardet-Biedl syndrome 19, MIM#615996) PMID:24488770 PMID:30761183
- IFT43: green, (biallelic; Short-rib thoracic dysplasia 18 with polydactyly, MIM# 617866; Cranioectodermal dysplasia 3, MIM# 614099) PMID:28400947 PMID:21378380
- IFT54: green, (biallelic; Senior-Loken syndrome 9, MIM# 616629; MONDO:0014712) PMID:26487268 PMID:18364699
- IFT56: green, (biallelic; Biliary, renal, neurologic, and skeletal syndrome, MIM# 619534; Ciliopathy Syndrome with Biliary, Renal, Neurological, and Skeletal Manifestations) PMID:34177428 PMID:32617964
- IFT57: red, (unknown; Orofaciodigital syndrome XVIII, MIM#617927)
- IFT74: green, (biallelic; Bardet-Biedl syndrome 20 617119) PMID:27486776 PMID:32144365
- IFT81: red, (biallelic; Short-rib thoracic dysplasia 19 with or without polydactyly; OMIM #617895) PMID:26275418
- IL1RAP (interleukin 1 receptor accessory protein): red, (biallelic; Steroid-sensitive nephrotic syndrome) PMID:31954058
- INF2 (inverted formin 2): green, (monoallelic; Charcot-Marie-Tooth disease, dominant intermediate E, MIM# 614455; Glomerulosclerosis, focal segmental, 5, MIM# 613237) PMID:22187985 PMID:30680856
- INPP5E: green, (biallelic; Joubert syndrome 1, MIM# 213300; MONDO:0008944) PMID:19668216 PMID:32139166
